Compound: PPDA
Species: Homo sapiens
Database: Probes & Drugs

Targets (5):
- GRIN1 (glutamate ionotropic receptor NMDA type subunit 1): cellular pActivity 7.16
- GRIN2A (glutamate ionotropic receptor NMDA type subunit 2A): cellular pActivity 6.68
- GRIN2B (glutamate ionotropic receptor NMDA type subunit 2B): cellular pActivity 6.66
- GRIN2C (glutamate ionotropic receptor NMDA type subunit 2C): cellular pActivity 7.16
- GRIN2D (glutamate ionotropic receptor NMDA type subunit 2D): cellular pActivity 7.05
